meconium aspiration syndrome
Homo sapiens, Harmonizome dataset DISEASES Text-mining Gene-Disease Association Evidence Scores

Set type: disease
Association: gene-disease associations from automated text-mining of biomedical literature
Measurement: association by text-mining

Genes (62):
PLA2G1B, PLA2G10, TTN, PLA2G2A, SLC6A11, CDH12, IGLV1-50, EDN1, PID1, IL1B, A1BG, SFTPC, TNF, HAND2, KCNJ3, POMP, DFFB, SCGB1A1, CFAP74, SMOX, ALB, ACADS, TNFRSF4, CCL4L2, PAOX,
CCL4L1, MLX, NPPA, PTPRN2, PTGS1, CXCL8, PER2, GLS2, CRP, GP2, PER1, GPR162, NCR3, SLC35B2, LBR, EDNRA, UTS2, CASP2, OR10K2, SFTPB, ADRA1D, CCL3, LY96, PER3, PLP1,
CAMP, MUC1, MPO, MLN, MGAM, CDKN1C, IL6, AVP, ELANE, CCL4, ITGAM, SERPINB1
